Vitelliform Macular Dystrophy 5
Rattus norvegicus, Rat Genome Database disease ontology annotations

A disease characterized by late-onset moderate visual impairment, preservation of retinal pigment epithelium (RPE) reflectivity, deposits above the RPE between the ellipsoid and outer segment interdigitation lines on spectral-domain optical coherence tomography (SD-OCT), and normal or borderline results on electrooculopathy (EOG). (OMIM)

Identifier: DOID:9006690
Synonyms: MACULAR DYSTROPHY, RETINAL, 5; MACULOPATHY, IMPG2-RELATED; VMD5
Parent terms: is a vitelliform macular dystrophy
Evidence codes: ISO sequence orthology

Genes annotated directly (2):
- Cdhr1 (cadherin-related family member 1): ISO from ClinVar PMID:25741868
- Impg2 (interphotoreceptor matrix proteoglycan 2): ISO from OMIM; ISO from ClinVar PMID:17576681
